microRNA set: NONMMUG021047
Species: Mus musculus
Database: miEAA, NPInter mature

microRNAs (10):
- mmu-miR-103-3p
- mmu-miR-107-3p
- mmu-miR-1907
- mmu-miR-25-3p
- mmu-miR-32-5p
- mmu-miR-363-3p
- mmu-miR-367-3p
- mmu-miR-6540-5p
- mmu-miR-92a-3p
- mmu-miR-92b-3p
